Cell type: LLC_270, allen brain
Species: Homo sapiens
Database: Human Reference Atlas ASCT+B tables
Located in: cerebral cortex
Organ: allen brain
References: Siletti, Kimberly et al. 2022. "Transcriptomic diversity of cell types across the adult human brain." bioRxiv. https://doi.org/10.1101/2022.10.12.511898; https://doi.org/10.1101/2022.10.12.511898

Gene markers (5):
- ADAMTS9-AS2 (ADAMTS9 antisense RNA 2)
- ARHGAP6 (Rho GTPase activating protein 6)
- NOS1 (nitric oxide synthase 1)
- PREX2 (phosphatidylinositol-3,4,5-trisphosphate dependent Rac exchange factor 2)
- TAC1 (tachykinin precursor 1)
